Organism: Homo sapiens
Source: CellMarker 2.0
Tissue: Blood
Condition: normal

Marker genes (1):
- NKG7 (natural killer cell granule protein 7): experiment (PMID 30674886)

Cell type: CD56+ natural killer cell, Blood
Papers: Single-cell RNA-seq denoising using a deep count autoencoder. Nature communications 2019 (PMID 30674886)
